Organism: Gallus gallus
Source: miEAA, miRTarBase mature

microRNAs (2):
gga-miR-199-5p gga-miR-23b-5p

microRNA set: ABCA1
